microRNA set: SYN1
Species: Homo sapiens
Database: miEAA, NPInter mature

microRNAs (29):
hsa-miR-675-3p hsa-miR-92a-2-5p hsa-miR-1197 hsa-miR-140-3p hsa-miR-601 hsa-miR-3131 hsa-miR-3169 hsa-miR-658 hsa-miR-107 hsa-miR-611 hsa-miR-182-3p hsa-miR-197-3p hsa-miR-206 hsa-miR-613 hsa-miR-3170 hsa-miR-4261 hsa-miR-25-3p hsa-miR-103a-2-5p hsa-miR-711 hsa-miR-608 hsa-miR-3180-3p hsa-miR-1914-3p hsa-miR-1-3p hsa-miR-493-3p hsa-miR-2110
hsa-miR-942-5p hsa-miR-573 hsa-miR-3196 hsa-miR-1252-5p
